# retina

Organism: Rattus norvegicus
Source: TISSUES (Jensen lab), knowledge channel; confidence from 1 to 5
Aspect: BrendaTissueOBO

The sensory membrane that lines the eye, is composed of several layers including one containing the rods and cones, and functions as the immediate instrument of vision by receiving the image formed by the lens and converting it into chemical and nervous signals which reach the brain by way of the optic nerve.

Genes annotated directly: confidence 4, UniProtKB-RC (10):
Slco4a1, Rdh10, Pdap1, Sag, Rgs16, Kdr, Cdh4, Noct, Gfra1, Slco1a2

Further genes annotated to more specific terms (1):
- Atp1b2 (ATPase Na+/K+ transporting subunit beta 2)

Identifier: BTO:0001175
Parent terms: part of eye
Child terms with annotated genes: retinal pigment epithelium (1)
